# pyruvate catabolic process

Organism: Escherichia coli K-12
Source: Gene Ontology annotations
Aspect: biological process
Evidence codes: IEA electronic annotation; IMP mutant phenotype; NAS non-traceable author statement

The chemical reactions and pathways resulting in the breakdown of pyruvate, 2-oxopropanoate.

Genes annotated directly (4):
- aceE (pyruvate dehydrogenase E1 component): involved in, NAS PMID:3903169
- aceF (pyruvate dehydrogenase E2 subunit): involved in, NAS PMID:3903169
- lpd (lipoamide dehydrogenase): involved in, NAS PMID:3903169
- poxB (pyruvate oxidase): acts upstream of or within, IMP PMID:11390679 | involved in, IEA

Complexes and other annotated entities (1):
- Pyruvate dehydrogenase complex: involved in, NAS PMID:3903169

Further genes annotated to more specific terms (1):
- creC (sensory histidine kinase CreC)

Identifier: GO:0042867
Synonyms: pyruvate breakdown; pyruvate catabolism; pyruvate degradation
Parent terms: is a pyruvate metabolic process; is a monocarboxylic acid catabolic process
Child terms with annotated genes: pyruvate fermentation (1)
